Organism: Homo sapiens
Source: Harmonizome dataset GO Biological Process Annotations 2015
Set type: biological process

Genes (25):
NLGN1, UNC13B, LRRK2, SNCA, PINK1, STXBP1, RIMS3, PRKN, SYN1, RAB3A, STX1A, BRAF, GRIK5, CDK5, SEPTIN5, RIMS4, SYNJ1, RAP1B, PFN2, RAB5A, BTBD9, TOR1A, RAP1A, STX1B, NAPA

Set: regulation of synaptic vesicle transport
Any process that modulates the frequency, rate or extent of synaptic vesicle transport. (Gene Ontology, GO_1902803)
Link: http://amigo.geneontology.org/amigo/term/GO:1902803
